Methanothermobacter thermautotrophicus str. Delta H: curated Gene Ontology annotations
Source: UniProt-GOA
Evidence codes: EXP inferred from experiment; IDA direct assay; IPI physical interaction; ISS sequence or structural similarity; NAS non-traceable author statement

carbon fixation (biological process, GO:0015977)
- ppcA (Phosphoenolpyruvate carboxylase): involved in, IDA PMID:15262949

coenzyme M biosynthetic process (biological process, GO:0019295)
- comE (Sulfopyruvate decarboxylase subunit beta): involved in, ISS
- comD (Sulfopyruvate decarboxylase subunit alpha): involved in, ISS

negative regulation of phosphate metabolic process (biological process, GO:0045936)
- MTH_1732 (Phosphate-specific transport system accessory protein PhoU homolog 2): involved in, ISS
- MTH_1734 (Phosphate-specific transport system accessory protein PhoU homolog 1): involved in, ISS

negative regulation of phosphate transmembrane transport (biological process, GO:2000186)
- MTH_1732: involved in, ISS
- MTH_1734: involved in, ISS

oxaloacetate metabolic process (biological process, GO:0006107)
- ppcA: involved in, IDA PMID:15262949

phospholipid biosynthetic process (biological process, GO:0008654)
- MTH_1027 (Archaetidylserine synthase): involved in, IDA PMID:12562787

polysaccharide biosynthetic process (biological process, GO:0000271)
- rmlC (dTDP-4-dehydrorhamnose 3,5-epimerase): involved in, NAS PMID:10827167

regulation of DNA-templated transcription (biological process, GO:0006355)
- tfs (Transcription factor S): involved in, ISS

(S)-2-(5-amino-1-(5-phospho-D-ribosyl)imidazole-4-carboxamido) succinate lyase (fumarate-forming) activity (molecular function, GO:0070626)
- purB (Adenylosuccinate lyase): enables, ISS

2-isopropylmalate synthase activity (molecular function, GO:0003852)
- leuA (Probable 2-isopropylmalate synthase): enables, ISS

3'-5' DNA helicase activity (molecular function, GO:0043138)
- lhr (ATP-dependent helicase Lhr-Core): enables, IDA PMID:32706021
- hel308 (ATP-dependent DNA helicase Hel308): enables, IDA PMID:15994460; enables, IDA PMID:17991488; enables, IDA PMID:28738244

3'-5' DNA/RNA helicase activity (molecular function, GO:0033679)
- lhr: enables, IDA PMID:32706021

5'-3' RNA polymerase activity (molecular function, GO:0034062)
- rpo2C (DNA-directed RNA polymerase subunit Rpo2C): enables, ISS
- rpo2N (DNA-directed RNA polymerase subunit Rpo2N): enables, ISS

ATP hydrolysis activity (molecular function, GO:0016887)
- hel308: enables, EXP PMID:17991488; enables, EXP PMID:15994460; enables, EXP PMID:28738244
- MTH_1011 (Proteasome-activating nucleotidase 2): enables, ISS

DNA binding (molecular function, GO:0003677)
- lhr: enables, IDA PMID:32706021

L-malate dehydrogenase (NAD+) activity (molecular function, GO:0030060)
- comC (L-sulfolactate dehydrogenase): enables, ISS
- mdh (Malate dehydrogenase): enables, ISS

L-malate dehydrogenase (NADP+) activity (molecular function, GO:0046554)
- comC: enables, ISS
- mdh: enables, ISS

N6-(1,2-dicarboxyethyl)AMP AMP-lyase (fumarate-forming) activity (molecular function, GO:0004018)
- purB: enables, ISS

RNA binding (molecular function, GO:0003723)
- fttA (Transcription termination factor FttA): enables, IDA PMID:21565697

RNA ligase (GTP) activity (molecular function, GO:0170057)
- rtcB (tRNA-splicing ligase RtcB): enables, ISS

RNA nuclease activity (molecular function, GO:0004540)
- fttA: enables, IDA PMID:21565697

acetyl-CoA C-acetyltransferase activity (molecular function, GO:0003985)
- MTH_793 (Acetyl-CoA acetyltransferase): enables, ISS

archaetidylserine synthase activity (molecular function, GO:0043761)
- MTH_1027: enables, IDA PMID:12562787

beta-ribofuranosylaminobenzene 5'-phosphate synthase activity (molecular function, GO:0043793)
- MTH_830 (Beta-ribofuranosylphenol 5'-phosphate synthase): enables, EXP PMID:31663056; enables, ISS

class I DNA-(apurinic or apyrimidinic site) endonuclease activity (molecular function, GO:0140078)
- MTH_212 (DNA uridine endonuclease): enables, EXP PMID:15725624; enables, EXP PMID:17012282

coenzyme F420-dependent N5,N10-methenyltetrahydromethanopterin reductase activity (molecular function, GO:0018537)
- mer (5,10-methylenetetrahydromethanopterin reductase): enables, EXP PMID:2298726

coenzyme F420H2 oxidase activity (molecular function, GO:0052765)
- fpaA (Coenzyme F420H(2) oxidase): enables, ISS

coenzyme-B sulfoethylthiotransferase activity (molecular function, GO:0050524)
- mcrB (Methyl-coenzyme M reductase I subunit beta): enables, EXP PMID:3122735; enables, EXP PMID:2269306
- mrtB (Methyl-coenzyme M reductase II subunit beta): enables, EXP PMID:2269306
- mcrA (Methyl-coenzyme M reductase subunit alpha): enables, EXP PMID:2269306; enables, EXP PMID:3122735
- mcrG (Methyl-coenzyme M reductase I subunit gamma): enables, EXP PMID:2269306; enables, EXP PMID:3122735
- mrtG (Methyl-coenzyme M reductase II subunit gamma): enables, EXP PMID:2269306
- mrtA (Methyl-coenzyme M reductase II subunit alpha): enables, EXP PMID:2269306

dTDP-4-dehydrorhamnose 3,5-epimerase activity (molecular function, GO:0008830)
- rmlC: enables, NAS PMID:10827167

double-stranded DNA 3'-5' DNA exonuclease activity (molecular function, GO:0008311)
- MTH_212: enables, EXP PMID:17012282; enables, EXP PMID:15725624

glutamine synthetase activity (molecular function, GO:0004356)
- glnA (Glutamine synthetase): enables, ISS

glutathione-disulfide reductase (NADPH) activity (molecular function, GO:0004362)
- MTH_895 (Thioredoxin): NOT enables, IDA PMID:11939770

glycine-tRNA ligase activity (molecular function, GO:0004820)
- glyS (Glycine--tRNA ligase): enables, ISS

homoaconitate hydratase activity (molecular function, GO:0004409)
- hacB (Methanogen homoaconitase small subunit): enables, ISS
- hacA (Probable methanogen homoaconitase large subunit): enables, ISS

homocitrate synthase activity (molecular function, GO:0004410)
- aksA (Homocitrate synthase AksA): enables, ISS

identical protein binding (molecular function, GO:0042802)
- mthK (Calcium-gated potassium channel MthK): enables, IPI with UniProtKB:O27564 PMID:16990139; enables, IPI with UniProtKB:O27564-2 PMID:18959476; enables, IPI with UniProtKB:O27564-1 PMID:17287352
- fttA: enables, IPI with UniProtKB:O27271 PMID:21565697
- MTH_675 (Methyltransferase): enables, IPI with UniProtKB:O26771 PMID:19805277

magnesium ion binding (molecular function, GO:0000287)
- ppcA: enables, IDA PMID:15262949

ornithine cyclodeaminase activity (molecular function, GO:0008473)
- MTH_867 (Ornithine cyclodeaminase): enables, ISS

peptidyl-prolyl cis-trans isomerase activity (molecular function, GO:0003755)
- MTH_1125 (Long-type peptidyl-prolyl cis-trans isomerase): enables, EXP PMID:10824098

phosphoenolpyruvate carboxylase activity (molecular function, GO:0008964)
- ppcA: enables, IDA PMID:15262949

phosphoglycerol geranylgeranyltransferase activity (molecular function, GO:0047294)
- MTH_552 (Geranylgeranylglyceryl phosphate synthase): enables, EXP PMID:24684232

phosphotransferase activity, for other substituted phosphate groups (molecular function, GO:0016780)
- MTH_1691 (Archaetidylinositol phosphate synthase): enables, IDA PMID:19740749

proline-tRNA ligase activity (molecular function, GO:0004827)
- proS (Proline--tRNA ligase): enables, EXP PMID:12130657

protein binding (molecular function, GO:0005515)
- leuS (Leucine--tRNA ligase): enables, IPI with UniProtKB:O26708 PMID:18538672; enables, IPI with UniProtKB:O27132 PMID:18538672; enables, IPI with UniProtKB:O27585 PMID:18538672
- rrp42 (Exosome complex component Rrp42): enables, IPI with UniProtKB:O26779 PMID:21565697
- rrp41 (Exosome complex component Rrp41): enables, IPI with UniProtKB:O26778 PMID:21565697
- tuf (Elongation factor 1-alpha): enables, IPI with UniProtKB:O27552 PMID:18538672
- proS: enables, IPI with UniProtKB:O27552 PMID:18538672
- lysS (Lysine--tRNA ligase): enables, IPI with UniProtKB:O27552 PMID:18538672

protein dimerization activity (molecular function, GO:0046983)
- glyS: enables, ISS

protein homodimerization activity (molecular function, GO:0042803)
- MTH_1732: enables, ISS
- MTH_1734: enables, ISS

protein-disulfide reductase activity (molecular function, GO:0015035)
- MTH_895: enables, IDA PMID:11939770

ribonuclease P activity (molecular function, GO:0004526)
- MTH_243 (RNA-free ribonuclease P): enables, EXP PMID:29073018

ribonucleoside triphosphate phosphatase activity (molecular function, GO:0017111)
- MTH_1897 (Probable inosine/xanthosine triphosphatase): enables, ISS

sulfopyruvate decarboxylase activity (molecular function, GO:0050545)
- comE: enables, ISS
- comD: enables, ISS

thiamine pyrophosphate binding (molecular function, GO:0030976)
- comE: enables, ISS

zinc ion binding (molecular function, GO:0008270)
- tfs: enables, ISS
- fttA: enables, IDA PMID:21565697

chromosome (cellular component, GO:0005694)
- hmtA2 (DNA-binding protein HMt-1.2): located in, ISS

cytoplasm (cellular component, GO:0005737)
- glnA: located in, ISS
- rpo2C: located in, ISS
- rpo2N: located in, ISS
- MTH_1732: located in, ISS
- mcrB: located in, ISS
- mcrA: located in, ISS
- mcrG: located in, ISS
- MTH_1734: located in, ISS
- MTH_1011: located in, ISS
- hmtA2: located in, ISS

membrane (cellular component, GO:0016020)
- MTH_1691: located in, IDA PMID:19740749

proteasome core complex, alpha-subunit complex (cellular component, GO:0019773)
- psmA (Proteasome subunit alpha): part of, ISS

proteasome core complex, beta-subunit complex (cellular component, GO:0019774)
- psmB (Proteasome subunit beta): part of, ISS
